Organism: Schizosaccharomyces pombe
Source: Gene Ontology annotations
Aspect: biological process
Evidence codes: IEA electronic annotation; ISO sequence orthology

Genes annotated directly (3):
- SPOM_SPAC869.03C (urea transporter): involved in, IEA; ISO
- SPOM_SPBC23G7.13C (urea transporter): involved in, IEA; ISO
- SPOM_SPBPB8B6.02C (urea transporter): involved in, IEA; ISO

GO term: urea transmembrane transport
The process in which urea, the water-soluble compound H2N-CO-NH2, is transported from one side of a membrane to the other by means of some agent such as a transporter or pore.
Identifier: GO:0071918
Synonyms: urea membrane transport
Parent terms: is a urea transport; is a transmembrane transport
